Smad2 (SMAD family member 2)
Mus musculus, TransmiR v3, literature

Activated microRNAs (49):
- mmu-mir-1188: PMID 23390484
- mmu-mir-1193: PMID 23390484
- mmu-mir-1197: PMID 23390484
- mmu-mir-134: PMID 23390484
- mmu-mir-154: PMID 23390484
- mmu-mir-181c: PMID 23390484
- mmu-mir-181d: PMID 23390484
- mmu-mir-192: PMID 23737551
- mmu-mir-21: PMID 25887159
- mmu-mir-299a: PMID 23390484
- mmu-mir-299b: PMID 23390484
- mmu-mir-300: PMID 23390484
- mmu-mir-3072: PMID 23390484
- mmu-mir-323: PMID 23390484
- mmu-mir-329: PMID 23390484
- mmu-mir-341: PMID 23390484
- mmu-mir-369: PMID 23390484
- mmu-mir-370: PMID 23390484
- mmu-mir-376a: PMID 23390484
- mmu-mir-376b: PMID 23390484
- mmu-mir-376c: PMID 23390484
- mmu-mir-377: PMID 23390484
- mmu-mir-379: PMID 23390484
- mmu-mir-380: PMID 23390484
- mmu-mir-381: feedback loop; PMID 23390484
- mmu-mir-382: PMID 23390484
- mmu-mir-409: PMID 23390484
- mmu-mir-410: PMID 23390484
- mmu-mir-411: PMID 23390484
- mmu-mir-412: PMID 23390484
- mmu-mir-453: PMID 23390484
- mmu-mir-485: PMID 23390484
- mmu-mir-487b: PMID 23390484
- mmu-mir-494: PMID 23390484
- mmu-mir-495: PMID 23390484
- mmu-mir-496a: PMID 23390484
- mmu-mir-539: PMID 23390484
- mmu-mir-541: PMID 23390484
- mmu-mir-543: PMID 23390484
- mmu-mir-544: PMID 23390484
- mmu-mir-654: PMID 23390484
- mmu-mir-666: PMID 23390484
- mmu-mir-667: PMID 23390484
- mmu-mir-668: PMID 23390484
- mmu-mir-679: PMID 23390484
- mmu-mir-758: PMID 23390484
- mmu-mir-882: PMID 23390484
- mmu-mir-9: RAW264.7, ChIP, Luciferase reporter assay; PMID 31174089
- mmu-mir-96: PMID 25531317

Repressed microRNAs (1):
- mmu-mir-675: mouse cardiac fibroblasts, ChIP, Luciferase reporter assay; PMID 30953355
